synpolydactyly
Rattus norvegicus, Rat Genome Database disease ontology annotations

A syndactyly characterized by an increased number of digits; often a result of a mutation in the HOXD13 gene.

Identifier: DOID:0060242
Synonyms: syndactyly type 2
Parent terms: is a syndactyly
Child terms with annotated genes: Synpolydactyly 2 (1); Synpolydactyly 1 (2)
Evidence codes: ISO sequence orthology; ISS sequence or structural similarity

Genes annotated directly (4):
- Chst11 (carbohydrate sulfotransferase 11): ISO from ClinVar
- Hoxd12 (homeo box D12): ISO from ClinVar PMID:25741868
- Hoxd13 (homeo box D13): ISO from ClinVar PMID:22233338; ISS from MouseDO
- Ift70b (intraflagellar transport 70B): ISO from ClinVar PMID:25741868

Further genes annotated to more specific terms (2):
- Evx2 (even-skipped homeobox 2)
- Fbln1 (fibulin 1)
